Organism: Danio rerio
Source: Alliance of Genome Resources disease annotations
Evidence codes: IEA electronic annotation

Associated genes (9):
- krt91 (keratin 91): implicated via orthology, IEA based on KRT14 (Hsa), Krt14 (Mmu)
- cyt1l (type I cytokeratin, enveloping layer, like): implicated via orthology, IEA based on KRT14 (Hsa), Krt14 (Mmu)
- krt96 (keratin 96): implicated via orthology, IEA based on KRT14 (Hsa), Krt14 (Mmu)
- krt97 (keratin 97): implicated via orthology, IEA based on KRT14 (Hsa), Krt14 (Mmu)
- krt5 (keratin 5): implicated via orthology, IEA based on KRT5 (Hsa), Krt5 (Mmu)
- cyt1 (type I cytokeratin, enveloping layer): implicated via orthology, IEA based on KRT14 (Hsa), Krt14 (Mmu)
- krt92 (keratin 92): implicated via orthology, IEA based on KRT14 (Hsa), Krt14 (Mmu)
- krt17 (keratin 17): implicated via orthology, IEA based on KRT14 (Hsa), Krt14 (Mmu)
- krt15 (keratin 15): implicated via orthology, IEA based on Krt14 (Mmu)

Disease: generalized severe epidermolysis bullosa simplex 1A
An epidermolysis bullosa simplex characterized by generalized non-scarring skin blistering that often occurs in clusters, progressive hyperkeratosis of the palms and soles, clumping of keratin filaments in basal epidermal cells and that has material basis in mutation in the Keratin 14 (KRT14) gene on chromosome 17q21 either the KRT5 or KRT14 genes. This is the most severe of the epidermolysis bullosa simplex types and may result in neonatal or infant lethality in some cases.
Identifier: DOID:0060735
Synonyms: EBS1A; EBS-DM; EBSDM; EBS-gen sev; epidermolysis bullosa herpetiformis Dowling-Meara; epidermolysis bullosa herpetiformis Dowling-Meara type
Parent terms: is a autosomal dominant disease; is a epidermolysis bullosa simplex
